Compound: ZOLEDRONIC ACID ANHYDROUS
Species: Homo sapiens
Database: DGIdb

Targets (14):
- CYP2C8 (cytochrome P450 family 2 subfamily C member 8): PharmGKB
- FDPS (farnesyl diphosphate synthase): inhibitor; ChEMBL, GuideToPharmacology, PharmGKB, TALC, TEND, TTD, TdgClinicalTrial
- TNFRSF11A (TNF receptor superfamily member 11a): PharmGKB
- GGPS1 (geranylgeranyl diphosphate synthase 1): TdgClinicalTrial
- TNFRSF11B (TNF receptor superfamily member 11b): PharmGKB
- EML4 (EMAP like 4): JAX-CKB
- ALK (ALK receptor tyrosine kinase): JAX-CKB
- MMP2 (matrix metallopeptidase 2): PharmGKB
- PPCDC (phosphopantothenoylcysteine decarboxylase): PharmGKB
- ERBB2 (erb-b2 receptor tyrosine kinase 2): CIViC
- PLAU (plasminogen activator, urokinase): NCI
- SPP1 (secreted phosphoprotein 1): PharmGKB
- IBSP (integrin binding sialoprotein): NCI
- COL1A1 (collagen type I alpha 1 chain): PharmGKB
